Disease: Papilloma
Species: Homo sapiens
Database: DisGeNET, all sources
UMLS: C0030354
Class: Neoplastic Process

Score 0.3 or more (12):
HRAS, EGFR, CCND1, ERBB2, PTGS2, CDKN1A, TGFA, TGFB1, ODC1, SOD2, NQO1, SPRR1A

Score 0.1 to 0.3 (23):
PLA2G4A, PTGES, PIK3CA, PTEN, AKT1, XPA, CDKN2A, DDB2, ERCC2, ERCC3, ERCC4, ERCC5, MSH3, SDHB, SDHC, SDHD, SMO, TP53, XPC, SEC23B, PORCN, KLLN, H3P10

Score below 0.1, mostly text-mined (238):
PLAT, BCL2, BRAF, KRAS, HIF1A, IGF1, MYC, POU4F1, UBE2B, DEK, CD274, KCNIP3, CDKN2B, CHUK, CISH, CLU, FGFR3, GLB1, IFI27, IL2RA, ISG20, KRT14, MGMT, MKI67, MPP2,
MT-CO2, NOTCH1, PSMD9, PXN, RAC1, CCL22, STAT3, UBE3A, VEGFA, ZNRD2, DCTN6, TMED7, PDXP, MIB1, TICAM2, TMED7-TICAM2, MTCO2P12, H3P23, ACTB, NR0B1, ALDH1A1, AMH, XIAP, APOE, STS,
ARSF, AVP, BRCA1, CALR, CASP3, CAT, CAV1, CCND3, CD19, CD28, CD34, CD68, CD69, CDK4, CDK6, CDKN3, CEACAM5, CCR5, MAP3K8, CLDN7, DCN, DNMT1, DNMT3B, E2F1, EGF,
ELANE, ELAVL3, CTTN, EPHB2, ERBB3, ESR1, FANCC, FANCD2, FCGRT, FGF3, FGF10, FHIT, GEM, GLS, SFN, HBE1, HGD, HGF, HLA-G, HMGA1, HOXA9, HOXD13, TNC, ICAM1, IFNA1,
IFNA2, IFNA5, IFNA13, IFNB1, IFNG, IGFBP3, IL1A, IL6, IL7R, CXCL8, ILF2, KCNH1, KIR2DS1, KIR3DL1, KIR3DS1, KIT, KRT5, KRT15, SMAD7, MCL1, MDM2, MMP1, MMP9, CD200, MPZ,
MSMB, MST1, MST1R, MYB, PPP1R12A, NFIB, NGFR, NRAS, NTRK1, OGG1, OTX2, SERPINB2, PRKN, PEG3, PGF, PIK3CB, PIK3CD, PIK3CG, PKD1, PML, PMP22, POU4F2, PPARG, PRKAR1A, MAPK1,
MAP2K7, KLK6, PSMD4, RAD51, RARB, RASA1, RB1, S100A8, ATXN1, CCL2, CCL17, CCL18, CCL20, SDC1, SRSF1, SLC2A1, SMARCB1, SOS1, SSRP1, AURKA, SULT2A1, ABCC8, TERT, THBS1, KLF10,
TM7SF2, TSC2, TTR, TXN, TYR, UBE2L3, UQCRFS1, ZAP70, LEPQTL1, ST8SIA4, NCOA4, RIPK1, CLDN1, MAGI1, PDLIM7, GPR55, GSTO1, ROCK2, MAML1, ABCB6, EDIL3, PSME3, YAP1, UBE2E3, PDLIM5,
TRIM16, EBP, RALBP1, TMC6, KLRK1, TRIM32, SCRIB, SEC14L2, AMACR, BRMS1, CLIC4, FBXO4, ACAD8, B3GAT1, PYCARD, FOXP3, CPVL, DDIT4, LGR4, INTS2, GOLPH3, XYLT2, MUL1, NANOG, TRPM3,
TMPRSS13, ABCC11, LMLN, CD200R1, OR2AG1, TMC8, CBLL2, DEFB106A, VHLL, LINC01194, DEFB106B, MIR146B, KLRC4-KLRK1
